MP_DECREASED_CEREBRAL_CORTEX_PYRAMIDAL_CELL_NUMBER
Mus musculus, MSigDB 2026.2.Mm, Mammalian Phenotype Ontology

reduced number of the projection neurons in the pyramidal cell layer of the cerebral cortex

Exact source: MP:0009974

Members (6):
- Atp6v0a1 (ATPase, H+ transporting, lysosomal V0 subunit A1)
- Clcn3 (chloride channel, voltage-sensitive 3)
- Epg5 (ectopic P-granules 5 autophagy tethering factor)
- Fgf2 (fibroblast growth factor 2)
- Foxg1 (forkhead box G1)
- Kat6b (K(lysine) acetyltransferase 6B)
